# Primary central nervous system lymphoma

Organism: Homo sapiens
Source: Enrichr library DisGeNET
Set type: genes associated with a disease
Resource: https://www.disgenet.org

Genes (54):
CDKN2A EBF1 TCN2 BCL2 CDKN1B MTHFR LAMC2 BTK TBL1XR1 MYC MIR21 TENM4 CARD11 RTEL1 CXCL13 IGHV4-34 ETV6 RNU2-1 FAS PRKCD STAT6 STAT3 TNFSF13B MSH2 RFC1
MTR SLC3A2 TYMS MYD88 LGALS3 FOXP1 IRF4 IL4 CDKN1A PIM1 BCL6 IGK IGH PTPRK MME PRDM1 CIB1 LOC102723407 MGMT CD79B MTX1 BCR SLC19A1 CSF2 IRF2BP2
TOX DHFR TNFAIP3 PDLIM7
